Organism: Rattus norvegicus
Source: Gene Ontology annotations
Aspect: biological process
Evidence codes: IEA electronic annotation; ISO sequence orthology

Genes annotated directly (1):
- Syt4 (synaptotagmin 4): involved in, IEA; ISO

GO term: regulation of postsynaptic dense core vesicle exocytosis
Any process that modulates the frequency, rate or extent of postsynaptic dense core vesicle exocytosis.
Identifier: GO:0150044
Parent terms: is a regulation of dense core granule exocytosis
Regulates: regulates postsynaptic dense core vesicle exocytosis
